microRNA set: GO0032876 negative regulation of dna endoreduplication
Species: Mus musculus
Database: miEAA, miRWalk GO mature

microRNAs (4):
- mmu-miR-136-5p
- mmu-miR-223-3p
- mmu-miR-25-3p
- mmu-miR-324-3p
